Organism: Homo sapiens
Source: Enrichr library Rummagene signatures
Set type: gene sets mined from supplementary tables of open-access papers
Resource: https://rummagene.com/

Labelled down (42):
PRKCA, PDCD6, HK1, KRT10, LINGO1, VPS13A, SHANK3, EEA1, CACNA2D3, PDE2A, CNTN1, CCT8, ANXA6, ADGRL1, PLXNA4, RASAL1, WFS1, PDHA1, MAP2, FLOT2, OPA1, TENM2, ANXA7, PRKCG, CPNE1,
CHL1, CPNE6, HPCAL4, CACNA1B, VCAM1, GPD2, BTBD17, NT5DC3, PRKCB, CLU, GPC4, GPM6B, NBEA, TNC, APP, DNAJC7, PEF1

Gene set: PMC9733344-13195 2022 1127 MOESM20 ESM.xlsx-SYNGO Down Input List-Your Genelist Input
Study: PMC9733344
